malignant ovarian brenner tumor
Homo sapiens, Harmonizome dataset DISEASES Text-mining Gene-Disease Association Evidence Scores

Set type: disease
Association: gene-disease associations from automated text-mining of biomedical literature
Measurement: association by text-mining

Genes (18):
- UPK3A (uroplakin 3A)
- KRT20 (keratin 20)
- WT1 (WT1 transcription factor)
- KRT7 (keratin 7)
- S100P (S100 calcium binding protein P)
- THBD (thrombomodulin)
- PAX8 (paired box 8)
- GATA3 (GATA binding protein 3)
- TYMP (thymidine phosphorylase)
- CTNNB1 (catenin beta 1)
- NRAS (NRAS proto-oncogene, GTPase)
- PIK3CA (phosphatidylinositol-4,5-bisphosphate 3-kinase catalytic subunit alpha)
- KRAS (KRas proto-oncogene, GTPase)
- TP53 (tumor protein p53)
- HRAS (HRas proto-oncogene, GTPase)
- PTHLH (parathyroid hormone like hormone)
- CDKN2A (cyclin dependent kinase inhibitor 2A)
- MLH1 (mutL homolog 1)
